Organism: Bos taurus
Source: Gene Ontology annotations
Aspect: molecular function
Evidence codes: EXP inferred from experiment; IBA biological aspect of ancestor; IEA electronic annotation; ISS sequence or structural similarity

Genes annotated directly (1):
- LRAT (lecithin retinol acyltransferase): enables, EXP PMID:2722792; IEA; IBA; ISS

GO term: phosphatidylcholine-retinol O-acyltransferase activity
Catalysis of the reaction: a 1,2-diacyl-sn-glycero-3-phosphocholine + all-trans-retinol--[retinol-binding protein] = a 2-acyl-sn-glycero-3-phosphocholine + an all-trans-retinyl ester + apo--[retinol-binding protein]. Recognizes the substrate both in free form and when bound to cellular-retinol-binding-protein, but has higher affinity for the bound form.
Identifier: GO:0047173
Parent terms: is a acyltransferase activity, transferring groups other than amino-acyl groups
